Organism: Homo sapiens
Source: Harmonizome dataset TISSUES Curated Tissue Protein Expression Evidence Scores
Set type: tissue
Association: protein-tissue associations by integrating evidence from manual literature curation
Measurement: association by literature curation

Genes (214):
ACAT1, ACAT2, ACO2, ACTB, AK1, ALB, ALDOA, APOA1, ARF1, ARHGDIA, ARPC5L, ATF1, ATIC, ATP5F1A, ATP5F1B, ATP5PD, BLVRB, CALM1, CALM2, CALM3, CALR, CAPG, CAPZA2, CBX1, CBX5,
CCT2, CCT5, CDC42, CFL1, CHMP4B, CKB, CLIP2, CNN3, COL1A1, COL6A1, CRMP1, CRYM, DBN1, DCTN2, DDAH1, DDAH2, DPYSL2, DPYSL3, DPYSL5, DYNLRB1, ECH1, ECHS1, EEA1, EEF1B2, EFHD2,
EGFLAM, EIF5A, ENO1, ENO2, ERC1, ERH, ETFA, EZR, FABP3, FABP5, FABP7, FAM50A, FGB, FSCN1, FUBP1, FUBP3, FUS, GALK1, GAPDH, GFAP, GLOD4, GLRX3, GNB1, GRB2, GRIPAP1,
GSS, GSTP1, HBG1, HBG2, HDHD2, HEBP2, HNRNPA1, HNRNPA2B1, HNRNPA3, HNRNPC, HNRNPDL, HNRNPH1, HNRNPH2, HNRNPH3, HNRNPK, HNRNPL, HSP90AA1, HSPA1A, HSPA1B, HSPA4, HSPA5, HSPA8, HSPA9, HSPD1, HSPH1,
HYOU1, IDH1, IDH3A, IMMT, INA, ITPA, KHSRP, KRT1, LDHB, LGALS1, LMNB1, LMNB2, MAP1B, MAPT, MC1R, NACA, NACA3P, NDRG1, NDUFS1, NEFL, NEFM, NME1, NONO, NSFL1C, OXCT1,
P4HB, PA2G4, PAFAH1B3, PARK7, PCBP1, PCBP2, PCMT1, PCNA, PDIA3, PDXP, PEA15, PEBP1, PFN2, PGAM1, PGK1, PGLS, PHB1, PHGDH, PPA1, PPIA, PPIB, PPP3R1, PRDX1, PRDX2, PRDX3,
PRDX4, PRDX6, PSMA1, PSMA6, PSMB7, PSMC2, PSMC3, PTMS, RABEP1, RBM4B, RHOB, RPLP0, RPS27A, RPSA, RUVBL1, SCRN1, SEC13, SEPHS1, SEPTIN11, SEPTIN5, SFPQ, SGTA, SHTN1, SNCA, SNCB,
SOD1, SPTAN1, SRI, SRR, SRSF1, ST13, STIP1, STMN1, STMN2, TAGLN3, TF, TMOD2, TPI1, TPM4, TPT1, TTN, TTR, TUBA1A, TUBA1B, TUBA1C, TUBB, TUBB2A, TUBB2B, TXN, UBA52,
UBB, UBC, UBE2N, UBQLN1, UBXN1, UCHL1, UQCRC1, VCL, VCP, VDAC1, VDAC2, VIM, YWHAG, YWHAZ

Gene list: brain cortex cell line
